Regulon: MYB33 binding targets (part 3 of 3)
Species: Arabidopsis thaliana
Database: Plant Cistrome DAP-seq (O'Malley et al. 2016)
Family: MYB
Product: myb domain protein 33
GEO sample: GSM1925438
Assay: DAP-seq on native, methylated leaf genomic DNA
Peaks: 22513
Target rule: peak summit from 1,000 bp upstream to 200 bp downstream of the gene start

Genes with a peak near their start, continued:
AT5G42470, AT5G42510, AT5G42591, AT5G42655, AT5G42660, AT5G42670, AT5G42690, AT5G42760, AT5G42765, AT5G42770, AT5G42840, AT5G42965, AT5G43020, AT5G43100, AT5G43140, AT5G43150, AT5G43190, AT5G43440, AT5G43530, AT5G43660, AT5G43695, AT5G43710, AT5G43745, AT5G43755, AT5G43770,
AT5G43930, AT5G44040, AT5G44050, AT5G44090, AT5G44150, AT5G44300, AT5G44320, AT5G44330, AT5G44350, AT5G44490, AT5G44570, AT5G44572, AT5G44574, AT5G44575, AT5G44600, AT5G44680, AT5G44690, AT5G44730, AT5G44820, AT5G44840, AT5G44850, AT5G44900, AT5G44920, AT5G44950, AT5G45095,
AT5G45113, AT5G45210, AT5G45275, AT5G45290, AT5G45310, AT5G45360, AT5G45410, AT5G45440, AT5G45450, AT5G45490, AT5G45530, AT5G45560, AT5G45650, AT5G45690, AT5G45700, AT5G45715, AT5G45730, AT5G45760, AT5G45790, AT5G45880, AT5G45973, AT5G46115, AT5G46140, AT5G46160, AT5G46190,
AT5G46200, AT5G46310, AT5G46595, AT5G46650, AT5G46660, AT5G46680, AT5G46850, AT5G46874, AT5G46900, AT5G46960, AT5G46990, AT5G47090, AT5G47160, AT5G47229, AT5G47290, AT5G47300, AT5G47306, AT5G47310, AT5G47400, AT5G47440, AT5G47700, AT5G47710, AT5G47900, AT5G47950, AT5G48110,
AT5G48140, AT5G48220, AT5G48240, AT5G48290, AT5G48335, AT5G48350, AT5G48360, AT5G48370, AT5G48420, AT5G48460, AT5G48480, AT5G48560, AT5G48570, AT5G48655, AT5G48690, AT5G48710, AT5G48775, AT5G49040, AT5G49050, AT5G49140, AT5G49152, AT5G49180, AT5G49200, AT5G49210, AT5G49370,
AT5G49540, AT5G49580, AT5G49600, AT5G49665, AT5G49750, AT5G49840, AT5G49860, AT5G49950, AT5G50100, AT5G50310, AT5G50335, AT5G50360, AT5G50410, AT5G50460, AT5G50830, AT5G50860, AT5G50910, AT5G50940, AT5G51030, AT5G51080, AT5G51110, AT5G51170, AT5G51180, AT5G51370, AT5G51400,
AT5G51420, AT5G51470, AT5G51570, AT5G51580, AT5G51610, AT5G51730, AT5G51740, AT5G51830, AT5G51840, AT5G51890, AT5G51900, AT5G51930, AT5G51980, AT5G52150, AT5G52180, AT5G52480, AT5G52490, AT5G52495, AT5G52500, AT5G52540, AT5G52550, AT5G52552, AT5G52580, AT5G52620, AT5G52660,
AT5G52670, AT5G52680, AT5G52690, AT5G52720, AT5G52760, AT5G52815, AT5G52820, AT5G52840, AT5G52880, AT5G52930, AT5G52970, AT5G52975, AT5G53030, AT5G53100, AT5G53220, AT5G53240, AT5G53270, AT5G53340, AT5G53360, AT5G53420, AT5G53570, AT5G53588, AT5G53590, AT5G53620, AT5G53710,
AT5G53720, AT5G53730, AT5G53740, AT5G53742, AT5G53770, AT5G53880, AT5G54010, AT5G54050, AT5G54062, AT5G54067, AT5G54090, AT5G54100, AT5G54130, AT5G54210, AT5G54375, AT5G54530, AT5G54550, AT5G54560, AT5G54569, AT5G54580, AT5G54585, AT5G54620, AT5G54660, AT5G54780, AT5G54880,
AT5G54970, AT5G55100, AT5G55125, AT5G55131, AT5G55132, AT5G55135, AT5G55220, AT5G55330, AT5G55340, AT5G55670, AT5G55830, AT5G55855, AT5G55860, AT5G55893, AT5G55970, AT5G55980, AT5G56020, AT5G56075, AT5G56100, AT5G56120, AT5G56190, AT5G56310, AT5G56370, AT5G56410, AT5G56420,
AT5G56570, AT5G56690, AT5G56745, AT5G56770, AT5G56850, AT5G57080, AT5G57100, AT5G57170, AT5G57200, AT5G57270, AT5G57290, AT5G57400, AT5G57410, AT5G57460, AT5G57480, AT5G57535, AT5G57567, AT5G57700, AT5G57747, AT5G57750, AT5G57910, AT5G58000, AT5G58120, AT5G58530, AT5G58640,
AT5G58740, AT5G58750, AT5G58900, AT5G58920, AT5G58930, AT5G59000, AT5G59130, AT5G59210, AT5G59230, AT5G59350, AT5G59360, AT5G59395, AT5G59400, AT5G59460, AT5G59470, AT5G59500, AT5G59540, AT5G59600, AT5G59610, AT5G59650, AT5G59700, AT5G59760, AT5G59770, AT5G59845, AT5G59970,
AT5G60000, AT5G60010, AT5G60070, AT5G60130, AT5G60280, AT5G60310, AT5G60320, AT5G60330, AT5G60335, AT5G60350, AT5G60460, AT5G60548, AT5G60580, AT5G60700, AT5G60710, AT5G60750, AT5G60760, AT5G60800, AT5G60805, AT5G60820, AT5G60930, AT5G60940, AT5G60945, AT5G60980, AT5G61040,
AT5G61090, AT5G61180, AT5G61190, AT5G61300, AT5G61540, AT5G61610, AT5G61680, AT5G61750, AT5G61835, AT5G61865, AT5G61880, AT5G61950, AT5G62030, AT5G62110, AT5G62210, AT5G62240, AT5G62330, AT5G62340, AT5G62400, AT5G62510, AT5G62550, AT5G62560, AT5G62580, AT5G62710, AT5G62730,
AT5G62780, AT5G62840, AT5G62865, AT5G62890, AT5G62910, AT5G62930, AT5G63100, AT5G63145, AT5G63150, AT5G63170, AT5G63180, AT5G63270, AT5G63280, AT5G63410, AT5G63440, AT5G63820, AT5G63905, AT5G63940, AT5G64010, AT5G64090, AT5G64130, AT5G64230, AT5G64250, AT5G64380, AT5G64395,
AT5G64400, AT5G64401, AT5G64460, AT5G64540, AT5G64541, AT5G64572, AT5G64600, AT5G64640, AT5G64650, AT5G64670, AT5G64730, AT5G64780, AT5G64790, AT5G64816, AT5G64870, AT5G64880, AT5G65030, AT5G65166, AT5G65180, AT5G65274, AT5G65300, AT5G65340, AT5G65380, AT5G65400, AT5G65445,
AT5G65470, AT5G65480, AT5G65520, AT5G65530, AT5G65533, AT5G65535, AT5G65540, AT5G65580, AT5G65609, AT5G65615, AT5G65760, AT5G65820, AT5G65900, AT5G65950, AT5G66010, AT5G66052, AT5G66080, AT5G66250, AT5G66260, AT5G66370, AT5G66430, AT5G66550, AT5G66562, AT5G66607, AT5G66650,
AT5G66710, AT5G66790, AT5G66820, AT5G66830, AT5G66860, AT5G66940, AT5G67050, AT5G67090, AT5G67170, AT5G67220, AT5G67455, AT5G67460, AT5G67488, AT5G67540, AT5G67610, ATB BETA, ATB' ALPHA, AtCDC48C, ATCES1, ATCHR12, ATCHX7, ATCS, ATCSA-1, ATCSLB05, ATDUF1,
ATE2, ATE2F2, ATECP31, ATERDJ2A, ATG10, ATG12A, ATG18H, ATG2, ATG8B, ATG8C, ATG8E, ATHM2, ATHXK4, ATK2, ATKRS-1, ATL4, ATL43, ATL5, ATL6, ATL8, AtLEA4-1, ATMDAR2, ATMPK13, ATMYC1, ATN,
ATOBGM, ATOZI1, ATPC1, ATPK7, ATPMEPCRD, ATPQ, ATPXG2, ATRX, ATS1, AtS40-3, ATSAC1B, ATSMC2, ATSPO11-1, ATSRL1, ATSTE14B, ATX1, ATXR6, AUL1, AUR2, AUR3, AVA-P1, AVA-P4, AZG1, AZG2, AZI1,
BAG1, BAG3, BAG5, BAG7, BARD1, BASL, BASS2, BAT1, BAT5, BBX26, BBX27, BCAT7, BCB, BCE2, BEH1, BEN1, BETA-OHASE 2, BFN1, BG5, BGAL11, BGL2, BGLU17, BGLU25, BGLU28, BGLU31,
BGLU32, BGLU41, BGLU45, BHLH100, bHLH11, bHLH115, bHLH38, BHLH92, BI1, BIGYIN, BIK1, BIL4, BIOF, BIR6, BLH8, BLOS1, BLT, BMY2, BOB1, BOP2, BOR5, BPC6, BPM3, BPS1, BPS2,
BR6OX1, BR6OX2, BRCA2(IV), BRCC36B, BRM, BSK3, BSL1, BT1, BT4, BTI2, BTI3, BUBR1, BXL2, bZIP2, bZIP44, bZIP48, bZIP52, BZIP53, bZIP6, BZIP61, BZO2H1, BZO2H3, BZS1, c-NAD-MDH2, CAB1,
CAB2, CAB3, CAC3, CAD1, CAD9, CAF1, CAF1b, CALS5, CAM3, CAM4, CAM5, CAM6, CAMS1, Cand6, Cand7, Cand8, CASP5, CAT2, CAT6, CAX11, CB5-B, CBF1, CBL1, CBL2, CBL3,
CBL6, CBL8, CBP20, CBP60G, CCB3, CCB4, CcdA, CCH, CCR2, CCS, CCT1, CCT2, CDA1, CDC20.3, CDC20.5, cdc2cAt, CDC5, CDEF1, CDF1, CDG1, CDKB2;1, CDKB2;2, CDKC;1, CDPK1, CDT1B,
CEF, CEL2, CEL5, CENP-C, CER3, CER4, CER9, CES101, CESA1, CESA2, CEST, CEV1, CFM3B, CGA1, CGL1, CGLD27, CGR3, CHI, CHLI2, CHX12, CHX19, CHX23, CHX25, CHX26, CHX27,
CHX3, CHX4, CHX9, CHY1, CID8, CINV1, CINV2, CIP4, CIP8, CIPK1, CIPK13, CIPK18, CIPK2, CIPK26, CIPK3, CIPK9, CK1, CKA3, CKI1, ckl12, CKL2, CKL6, ckl8, CKX2, CKX3,
CLC-F, CLE17, CLE26, CLE5, CLE7, CLE8, CLE9, CLH1, CLP2, CLPB3, CLPB4, CLPP4, CLPR1, CLPS3, CLPX, CLS, CM3, CML11, CML37, CML38, CML42, CNGC10, CNGC13, CNGC14, CNGC4,
CNGC5, CNGC7, CNGC9, CNX3, COAD, COB, COBL10, COBL6, COL5, COR15B, COR413-PM2, COR413IM1, COR47, COX10, COX19-1, COX6B, CP12-2, CP12-3, CP29, CPC, CPK16, CPK18, CPK2, CPK23, CPK24,
CPK27, CPK31, CPK32, CPK34, CPL3, CPL4, CPL5, CPN20, CPN60A, Cpn60beta3, CPSF30, CPSRP54, CPT, CPUORF47, CPZ, CRCK2, CRF1, CRF6, CRF7, CRF8, CRF9, CRK, CRK12, CRK13, CRK23,
CRK25, CRK26, CRK3, CRK31, CRK32, CRK34, CRK37, CRK5, CRK6, CRK7, CRL, CRL1, CRLK1, CRR28, CRR41, CRS1, CRSH, CRT1a, CRT1b, CS26, CSK, CSLA01, CSLA02, CSLA03, CSLA07,
CSLE1, CSLG1, CSN5B, CSTF64, CSY1, CSY2, CSY5, CTEXP, CTF2B, CUL4, CW7, cwINV4, CWLP, CXE18, CXIP1, CXIP2, CXIP4, CYC1BAT, CYCA1;1, CYCA1;2, CYCA2;3, CYCB1;4, CYCB2;1, CYCB2;2, CYCB2;4,
CYCD1;1, CYCD4;1, CYCD7;1, CYCP3;2, CYCP4;2, CYN, CYP38, CYP5, CYP51G1, CYP702A2, CYP702A3, CYP703A2, CYP705A13, CYP705A21, CYP705A24, CYP705A5, CYP705A8, CYP709B2, CYP715A1, CYP716A1, CYP71A15, CYP71A18, CYP71A24, CYP71A26, CYP71B2,
CYP71B24, CYP71B30P, CYP71B31, CYP71B32, CYP71B34, CYP71B4, CYP71B6, CYP71B8, CYP721A1, CYP722A1, CYP72A8, CYP76C6, CYP76G1, CYP77A5P, CYP77A6, CYP77A9, CYP78A9, CYP79A3P, CYP79B2, CYP79C2, CYP81F2, CYP81F4, CYP81K2, CYP83A1, CYP86A4,
CYP86C1, CYP93D1, CYP94B1, CYP94B2, CYP94D1, CYP96A10, CYP96A12, CYP97B3, CYS2, CYSB, CYSD1, D-CDES, DAF1, DAN1, DAR7, DAU2, DAZ1, DAZ2, DAZ3, DBE1, DCAF1, DCI1, DCP5-L, DDB1A, DDI1,
DEG1, DEG10, DEG5, DEG9, DEL1, DEL3, DER2.2, DET1, DET2, DEX1, DFC, DFD, DGK4, DGK7, DGL1, DHAR1, DHNAT1, DHNAT2, DIM1B, DIR1, DJ1A, DML1, DML2, DMP2, DMP7,
DND1, DNMT2, DOF4.5, DOT3, DPA, DPE2, DPMS2, DRB2, DREB2C, DRG1, DRM3, DRP5A, DSEL, DTA2, DUF2, DUF7, DUF8, DUF9, DUT1, DWA3, DYT1, DYW1, E2F3, EARLI1, EB1B,
EBP, ECA2, ECHIA, ECT11, ECT4, ECT7, EDA18, EDA24, EDA25, EDA32, EDA35, EDA4, EDA41, EDL2, EDR2, EDS1, EDS5, eEF-1Bb1, EER5, EGY1, EHD1, EID1, EIF3B-2, EIF4B2, EIF4E,
eIF4E3, eIFiso4G1, EIN4, ELC, ELF4, ELF4-L3, ELF4-L4, ELF6, ELF9, ELI3-2, ELP1, EMB1006, EMB1135, EMB1241, EMB1270, EMB1290, emb1381, emb1644, EMB1873, EMB2024, EMB2261, EMB2279, EMB2296, EMB2369, emb2386,
emb2394, emb2458, emb2742, EMB2753, EMB2757, EMB2765, EMB2766, EMB2771, EMB2773, EMB2786, EMB2813, EMB2816, EMB3006, EMB3011, EMB3111, EMB3129, EMB3131, EMB3136, EMB3141, EMB3144, EMB93, EMB976, EML3, ENDO5, ENO1,
ENODL10, ENODL14, ENODL15, ENODL20, ENODL3, ENT1, EOL2, EP1, EPS1, ERA1, ERD2, ERD2B, ERD7, ERF-1, ERF1, ERF1-1, ERF104, ERF11, ERF12, ERF13, ERF3, ERF4, ERF71, ERG28, ERL1,
ERL2, ESB1, ESE3, ESP, ET2, ETC1, ETG1, ETO1, ETP1, EXL2, EXL5, EXO70D1, EXO70D2, EXO70E1, EXO70F1, EXO70H1, EXO70H3, EXO70H6, EXO70H7, EXO70H8, EXO84B, EXP3, EXPA10, EXPA12, EXPA13,
EXPA14, EXPA15, EXPA17, EXPA2, EXPA25, EXPA8, EXPA9, EXPB1, EXPB2, EXPB3, EXT-like, EXT10, EXT13, EYA, F2KP, F3H, FAB1A, FAB1D, FAC19, FADA, FAF1, FAF2, FAMT, FAP2, FAP3,
FAR6, FAR7, FaTA, FBA1, FBH4, FBP7, FBR12, FBS1, FC1, FCA, FD, FdC1, FdC2, FDM1, FDM4, FER, FER4, FEY, FH3, FH4, FHL, FHY1, FIO1, FIP2, FIS1B,
FKBP13, FKBP53, FKD1, FLA14, FLA2, FLA20, FLP, FLP1, FLS3, FLS5, FLS6, FMO GS-OX2, FMO GS-OX4, FOP1, FRA1, FRB1, FRD3, FRO1, FRO3, FRO4, FRS4, FRS7, FRS8, FRS9, FRU,
FSD1, FSD3, FTIP1, FTSH1, FTSH6, ftsh7, FtsHi1, FUM1, FUS9, FUT10, FUT12, FUT6, FXG1, G18F, G2484-1, G4, GA2, GA20OX3, GA20OX5, GA3OX2, GAD3, GAE2, GAE6, GAF1, GALS1,
GALS2, GALT1, GAMMA CA1, GAMMA CAL1, GAMMA-ADAPTIN 1, GAMMA-H2AX, GAMT2, GASA5, GATA10, GATA12, GATA14, GATA17, GATA7, GATL7, GAUT11, GAUT14, GAUT2, GC5, GC6, GCP4, GDH1, GDPD3, GDU2, GDU7, GEK1,
GER1, GEX2, GEX3, GGH1, GGH3, GGP3, GGPS1, GGPS2, GGPS4, GH9A4, GH9B14, GH9B7, GH9B8, GILP, GILT, GIS2, GL2, GLB1, GLCAK, GLDH, GLE1, GLIP1, GLIP2, GLIP3, GLIP5,
GLN1;5, GLP10, GLP4, GLR2.8, GLR3.3, GLR3.4, GLT1, GLU1, GLX1, GLX2-1, GLY1, GLY2, GLYR1, GMI1, GMII, GN, GolS2, GolS3, GolS4, GONST1, GORK, GOX3, GPAT2, GPAT3, GPAT4,
GPAT5, GPAT7, GPAT8, GPCR, GPP1, GPT, GPT1, GPX6, GR1, GRF11, GRF12, GRF13, GRF4, GRF7, GRF9, GRI, GRIK1, GRIK2, GRL, GRP14, GRP18, GRP20, GRP23, GRX4, GRXC1,
GSA1, GSK1, GSL11, GSL12, GSTF12, GSTF3, GSTF6, GSTF8, GSTL2, GSTL3, GSTU3, GSTU5, GSTU7, GSTU8, GT-1, GT18, GTA2, GTE2, GTE7, GTE8, GTG2, GTR2, GulLO3, GUS2, GUS3,
GUT1, GUT15, GUT2, GXM3, GXMT1, HA2, HA3, HA4, HA5, HA9, HAC12, HAC5, HAG1, HAG2, HAM1, HAM2, HAM4, HB-2, HB17, HB27, HB28, HB30, HBP5, HCC1, HCF164,
HCF208, HCS1, HD2C, HDA15, HDA7, HDA9, HDG4, HEC1, HEMC, HEME1, HEMG2, HEN4, HEXO2, HGL1, HGPT, HHP1, HIK, HINT 2, HIPP20, HIPP22, HIPP25, HIR1, HIR2, HIRA, HIS4,
HIT1, HK3, HKL1, HKT1, HLECRK, HLL, HMG, HMG1, HMGB1, HMGB5, HOS3-1, HPR3, HPT1, HRD, HSD3, HSD5, HSF3, HSFA9, HSK, HSL1, HSL2, HSP17.6II, HSP23.6-MITO, HSP60-3A, HSP70,
HT1, HTA10, HTA12, HTA6, HTA7, HTB11, HTB9, HTH, HVA22A, HVA22E, HVA22G, HVA22J, HVT1, HY5, HYP1, IAA19, IAA20, IAA31, IAA6, IAA8, ICK1, ICK3, ICK5, ICME-LIKE1, ICR1,
ICU2, IDD4, IDL1, IDL5, IDN2, IGPD, IKU2, ILA, ILL1, ILL2, ILL6, ILR1, ILR3, IMD3, IMP4, IMPA-1, IMPA-5, IMPA-6, IMPA-8, IMS1, IMS2, ING1, INT3, INT4, IOS1,
IP5PI, IP5PII, IPK2a, IPT7, IPT9, IQD13, IQD16, IQD19, IQD23, IQD25, IQD27, IQD29, IQD3, IQD30, IQD31, Iqd4, IRE1-1, IREG3, IRX12, IRX14-L, IRX15-L, IRX3, IRX9, ISU1, ISU2,
IVD, J8, JAL23, JAZ5, JAZ6, JMJ14, KAB1, KAI2, KAPP, KASI, KAT1, KAT2, KCO3, KCS10, KCS13, KCS15, KCS16, KCS18, KCS20, KCS21, KDTA, KEA1, KEA3, KEA4, KIS,
KMS1, KMS2, KNAT2, KNAT7, KOM, KOR2, KRP2, KRP6, KT1, KT2, KT2/3, KU80, KUP10, KUP11, LAC10, LAC3, LAC8, LACS3, LACS9, LAG1, LAP1, LAP5, LAP6, LARP1a, LARP1b,
LARP1c, LAZ1, LBD13, LBD22, LBD4, LCAT3, LCBK1, LCBK2, LCL1, LCR1, LCR10, LCR20, LCR28, LCR3, LCR32, LCR44, LCR55, LCR61, LCR63, LCR7, LCR82, LDOX, LEA, LEA3, LEW3,
LHB1B1, LHB1B2, Lhca5, LHCB4.2, LHCB4.3, LHCB6, LHT2, LHY, LIL3:2, LINC2, LIP1, LLG1, LNO1, LOG3, LOG6, LOJ, LOS2, LOS4, LP1, LPA3, LPA66, LPLAT1, LPP2, LPP4, LPPbeta,
LpxD1, LpxK, LQY1, LRB1, LRL2, LRX3, LSF1, LSH2, LSH7, LSM8, LTA2, LTI65, LTO1, LTP4, LTP6, LTPG1, LUG, LUL4, LUP5, LURE1.1, LYK5, LYM3, MAB1, MAC3B, MAF1,
MAF3, MAG2, MAML-4, MAN6, MAP18, MAP1B, MAP65-1, MAP65-9, MAP70-2, MAPKKK14, MAPKKK20, MAPKKK5, MAPR3, MBD02, MBD11, MBD4, MBD5, MBD6, MBD8, MBD9, MBF1C, MBP1, MBP2, MC1, MC4,
MCA1, MCA2, MCCA, MCD1, MCM3, MCM8, MCM9, MDP40, MED10A, MED6, MED9, MEE21, MEE26, MEE27, MEE31, MEE45, MEE48, MEE5, MEE66, MEF1, MEF22, MEF29, MEF3, MEF8S, MEF9,
MEKK3, MEMB12, MES6, MFDX1, Mfl1, MFP2, MGD2, MGDC, MGH3, MGP4, MGT1, MGT2, MGT6, MGT9, MHK, MIA40, MIND, MINE1, MIOX1, MIOX2, MIOX4, MIOX5, MIPS1, MIPS3, MIR157c,
MIR159c, MIR165b, MIR166a, MIR166f, MIR168b, MIR171b, MIR171c, MIR172c, MIR2111a, MIR390a, MIR393b, MIR399b, MIR399f, MIR404, MIR406, MIR413, MIR416, MIR418, MIR419, MIR774a, MIR777, MIR823, MIR833a, MIR835, MIR842,
MIR844, MIR846, MIR858a, MIR859, MIR864, MIR866, MIR867, MIS12, MK, MKK7, ML2, ML4, MLO1, MLO14, MLO15, MLO4, MLO5, MLP-300B, MLP328, MLP43, MMD1, MMZ2, MOD1, MORF1, MORF4,
MORF9, MOS2, MOT1, MOT2, MPK1, MPK10, MPK11, MPK12, MPK3, MPK7, MRD1, MRH1, MRH6, MRN1, MS2, MS3, MSH4, MSH6, MSH7, MSI2, MSL10, MSP2, MSR1, MSRB9, MTHFR1,
MTM1, MTN1, MTP11, MUB4, MUB5, MUB6, MUS81, MVD1, MYB107, MYB109, MYB110, MYB112, MYB113, MYB115, MYB20, MYB25, MYB28, MYB3, MYB33, MYB36, MYB39, MYB3R-3, MYB3R-5, MYB46, MYB49,
MYB4R1, MYB52, MYB54, MYB57, MYB58, MYB60, MYB64, MYB70, MYB73, MYB77, MYB78, MYB84, MYB92, MYC3, MYC4, NAC015, NAC020, NAC032, NAC045, NAC048, NAC049, NAC053, NAC064, NAC074, NAC086,
NAC090, NAC101, NAC2, NADK3, NAGS2, NAK, NAKR3, NAS2, NAXT1, NCBP, NCED9, NCLPP7, NCRK, NCS1, NDB2, NDB3, NDC1, NDF5, NDPK1, NDT1, NDT2, NEK2, NEK5, NET1D, NET2B,
NF-YA6, NF-YB2, NF-YB3, NF-YC13, NF-YC5, NF-YC7, NF-YC8, NF-YC9, NFD2, NFU4, NFU5, NGA1, NGA3, NGA4, NHL2, NHX3, NHX4, NHX5, NHX8, NIG, NIMIN-2, NIP1, NIP1;2, NIP2, NIP4;2,
NIP5;1, NIT4, NMNAT, NOA1, NOI, NOL, NOP56, NOV, NOXY2, nPAP, NPSN11, NPU, NPY2, NRAMP5, NRPA1, NRPA2, NRPB1, NRPB10, NRPB6B, NRPB7, NRPB8A, NRPB9A, NRPD7, NRT2.4, NRT2.5,
NRT2.6, NS1, NS2, NSH3, NSL1, NSP1, NTL8, NTM1, NTMC2T5.1, NTMC2T6.2, NTRA, NUB1, NUC-L1, NUDT12, NUDT17, NUDT21, NUDT5, NUDT9, NUDX1, NUDX13, NUDX15, NUDX25, NUP1, NYE1, OASA1,
OBE1, OBP4, OCT2, OFP11, OFP12, OFP13, OFP15, OFP16, OFP18, OFP2, OFP8, OGG1, OHP2, OLEO4, OMT1, OPR3, OPS, OPT1, OPT4, OPT6, OPT7, OPT8, OPT9, ORA47, ORC2,
ORC4, ORC5, ORG4, ORP1A, ORP1B, ORP1D, ORP3B, ORS1, ORTHL, OSH1, OST1, OTP43, OTP80, OTS2, OVA2, OVA9, OXP1, OZF2, p24delta5, P58IPK, PAB1, PAB4, PAB6, PAB7, PABN1,
PAD1, PAD2, PAD3, PAG1, PAL1, PAL2, PANC, PANK2, PAO1, PAO5, PAP10, PAP11, PAP12, PAP2, PAP22, PAP23, PAP24, PAP25, PAP28, PAP5, PAP8, PAP9, PARP2, PAS1, PATL1,
PBD1, PBP1, PCAP1, PCB2, PCL1, PCR11, PD1, PDCB4, PDE149, pde194, PDE320, PDE337, PDF1.2, PDF1B, PDF2, PDF2.5, PDH-E1 ALPHA, PDIL1-4, PDIL2-2, PDLP4, PDLP7, PDV1, PDX1.2, PECT1, PEI1,
PEN1, PEP, PEP7, PEPC1, PEPR1, PER4, PERK12, PERK14, PERK4, PERK5, PERK7, PERK9, PES1, PETE1, PEX11D, PEX14, PEX19-2, PEX3-1, PFA-DSP1, PFA-DSP3, PFD5, PFD6, PFK3, PFK4, PFK6,
PG2, PGAZAT, PGGT-I, PGL2, PGL5, PGM, PGM3, PGN, PGR5, PGR5-LIKE A, PGSIP5, PH1, PHB, PHB5, PHI-1, PHO2, Phox3, Phox4, PHS1, PHT1;4, PHT1;8, PHT4;1, PHT4;3, PHT4;5, PHYLLO,
PID, PIL5, PIN3, PIP1;4, PIP1;5, PIP1A, PIP5K1, PIPK10, PIPK11, PIR121, PIRL3, PIRL6, PKL, PKS2, PKS4, PLA2-GAMMA, PLC1, PLDALPHA2, PLDBETA1, PLDBETA2, PLDGAMMA1, PLIM2a, PLIM2b, PLP1, PLP4,
Plsp2A, PM-ANT, PMDH2, PME31, PME5, PMEPCRF, PMI1, PMM, PMP, PMP22, PMSR4, PMT1, PMT2, PNC1, PNC2, PNG1, PnsB2, PnsB5, PnsL3, PNT1, POD1, POLA2, Pol{lambda}, POP4, PORB,
PP2-A12, PP2-A13, PP2-A8, PP2-B10, PP2-B11, PP2A-2, PP2CA, PPa5, PPC2, PPC4, PPCK2, PPD1, PPDK, PPH, PPI2, PPK1, PPL1, PPR2, PQL3, PRA1.G2, PRB1, PREP2, PRHA, PRK1, PRK2A,
PRK5, PRK6, PRL, PRMT10, PRMT4B, PRMT6, PROPEP3, PROPEP6, PRORP2, PROT2, PRP1, PRP39-2, PRP4, PRP40A, PRP40B, PRR5, PRR9, PRS3, PRT1, PRXCB, PRXIIF, PSAD-1, PSAD-2, PSAT1, PSBO2,
PSBP-1, PSBP-2, PSBQ-2, PSBX, PSD1, PSF1, PSF2, PSK3, PSRP3/2, PSRP6, PTAC13, PTAC14, PTAC16, PTAC18, PTB2, PTR5, PUB12, PUB17, PUB22, PUB25, PUB39, PUB45, PUM10, PUM14, PUM16,
PUM3, PUM5, PUM6, PUM7, PUP11, PUP15, PUP16, PUP18, PUP3, PUR ALPHA-1, PUR2, PUX4, PYD1, PYD4, PYL10, PYL13, PYL2, PYL5, PYR4, PYRB, PyrD, PYRD, QKY, QQT1, QRT2,
QRT3, QUA3, QWRF4, QWRF6, QWRF7, RA-5, RAB18, RAB7B, RAB8C, RABA3, RABC2A, RABG3A, RABG3c, RABH1e, RAC3, RACK1C_AT, RAD50, RALF1, RALFL11, RALFL14, RALFL15, RALFL16, RALFL18, RALFL20, RALFL24,
RALFL27, RALFL29, RALFL31, RALFL4, RALFL5, RALFL6, RALFL7, RALFL8, RAN4, RAPTOR1, RbcX2, RBK1, RBL10, RBL13, RBL3, RBL5, RBP-DR1, RBP1, RBP47B, RBP47C, RBP47C', RCAR1, RCE1, RCI2B, RD19,
RD2, RD21A, RDR2, RDUF1, RECA3, RECQI1, RECQSIM, REP, REV3, RFNR2, RFO1, RGF2, RGF5, RGF7, RGF9, RGL1, RGLG1, RGP1, RGP5, RGS1, RH36, RHA1, RHA3B, RHB1A, RHC1A,
RHC2A, RHD2, RHD3, RHL1, RHON1, RHS13, RHS17, RHS18, RIC1, RIC6, RID2, RID3, RING1, RIP2, RKD1, RKD2, RKF2, RKF3, RKL1, RL6, RLK902, RLM1, RLP11, RLP13, RLP15,
RLP27, RLP3, RLP31, RLP33, RLP44, RLP50, RLP54, RLP55, RMA1, RMA3, RNEE/G, RNS1, ROC4, ROD1, ROP1, ROPGEF1, ROPGEF13, ROPGEF2, ROPGEF5, ROPGEF6, ROS4, ROT4, RPA, RPA32B, RPAC43,
RPB5E, RPF1, RPF3, RPL18AA, RPL21C, RPL23AA, RPL9, RPN10, RPN12a, rps15ab, RPS15AD, RPS19, RPS28, RPT1A, RR12, RR19, RR20, RR21, RR24, RR3, RRA3, RRG, RRP41, RS2Z33, RS31a,
RSH3, RSH4, RSL2, RSL4, RSY3, RTFL15, RTFL22, RTFL7, RTFL8, RTL1, RUL1, RUS1, RUS5, RVE8, RWA2, RWA3, RXF12, S1P, SAG21, SAHH2, SAM1, SAMBA, SAMDC, SAP10, SAR1B,
SAR3, SARA1A, SAUR21, SAUR22, SAUR23, SAUR36, SAUR9, SBE2.2, SBH2, SBP1, SBTI1.1, SCAB1, SCAMP4, SCAR4, SCD1, SCE1, SCL1, SCL13, SCL30, SCL8, SCO3, scpl10, SCPL15, scpl29, scpl33,
scpl36, scpl37, scpl39, scpl42, SCPL49, SCPL51, SCRL12, SCRL20, SCRL7, SCY1, SDG2, SDG29, SDG35, SDG37, SDG38, SDG4, SDH2-2, SDH2-3, SDH5, SDHAF2, SDIR1, SDN1, SDP1-LIKE, SEC10, SEC22,
SEC3A, SEH, SEN1, SEN2, SEP1, SEP2, SERAT1;1, SERK5, SERPIN1, SETH3, SGR4, SGR9, SHA, SHB, SHM1, SHM7, SHOC1, SHOT1, SHP2, SIB2, SIP1A, SIP2, SIP4, SIS, SIS3,
SIZ1, SK1, SK12, SK13, SK3, SKIP, SKIP1, SKIP5, SKIP6, SKOR, SKP1, SKP2B, sks11, sks18, sks7, sks8, SLAH2, SLD5, SLK1, SLK3, SLO2, SLOMO, SLP2, SMC2, SMC5,
SMC6A, SNAP33, SNF7.1, SNL6, SNOR105, SNOR30, SNRK2.10, SNRK2.2, SNRK2.3, SNRK2.5, SOG1, SOM, SON1, SOS3, SOUL-1, SP1L1, SP1L2, SP1L5, SPA3, SPD1, SPDS3, SPIK, SPK1, SPL, SPL11,
SPL12, SPL2, SPPA, SPPL3, SPPL4, SPS3F, SPT16, SQE2, SQP1, SQS1, SR30, SR34a, SR45a, SRC2, SRD2, SRF2, SRF3, SRF4, SRG1, SRO2, SRO3, SRO4, SRO5, SS2, SS3,
SSL1, SSN2, SSP4, ST2A, STE1, STH, STIPL1, STOP1, STP6, STRS2, STY1, STZ, SUB, SUB1, SUC1, SUC9, SULTR3;1, SUMO1, SUN1, SUN2, SUR1, SUS1, SUS5, SUS6, SUT2,
SUT4, SUVH1, SUVR4, SVB, SVR1, SWEET1, SWEET11, SWEET7, SWI3C, SYCO ARATH, SYN4, SYP111, SYP122, SYP131, SYP132, SYP42, SYP73, SYTB, SYTC, TAAC, TAC1, TADA, TAF11, TAF4, TAP38,
TAP46, TBL1, TBL12, TBL19, TBL2, TBL20, TBL22, TBL24, TBL27, TBL3, TBL33, TBL37, TBL43, TBL45, TBL6, TBL7, TBP1, TCH2, TCP-1, TCP12, TCP16, TCP8, TCP9, TDP1, TED3,
TED4, TED7, TEL1, TET10, TET12, TET13, TET14, TET16, TET17, TET4, TET7, TET9, TEX1, TFIIS, TFL1, TGA6, TH1, TH7, TH9, THA1, THE1, THI2.1, THO5, THO7, THY-1,
TI1, Tic22-IV, Tic32-IVa, TIC55-II, TIF3B1, TIFY10B, TIFY7, TIFY8, TIL1, TIM23-3, TIM44-2, TIP5;1, TIR1, TL29, TLP-3, TLP8, TMKL1, TMT3, tny, TO2, TOC64-III, TOC75-IV, Toc90, TOE2, TOP1ALPHA,
TOPP2, TOPP7, TPC1, TPD1, TPK1, TPPG, TPPH, TPR10, TPR12, TPR6, TPR8, TPR9, TPS03, TPS14, TPS21, TPX2, TRB1, TRFL1, TRFL2, TRFL3, TRH1, TRM11, TRM15, TRM17, TRM18,
TRM24, TRM26, TRM31, TRM33, TRM34, TRM6, TRM82, TRM9, TRP1, TRS120, TRX-M4, TRX1, TRXF1, TRY, TRZ1, TSA1, TSB2, TSBtype2, TSC10A, TT12, TT2, TT4, TTG2, TTL, TTL1,
TTN5, TTN7, TUA2, TUA3, TUA4, TUA5, TUB1, TUB2, TUB3, TUB8, TUB9, TWD1, TXR1, TY1, ty2, TYRDC, U11/U12-31K, U2.3, U3B, U3D, UBA2A, UBC1, UBC13, UBC16, UBC17,
UBC22, UBC25, UBC27, UBC36, UBC7, UBP18, UBP19, UBP23, UBP24, UBP25, UBP5, UBQ10, UBQ3, UBQ9, UCC1, UCC3, UDG4, UF3GT, UFO, UGD1, UGD2, UGE3, UGE5, UGLYAH, UGP2,
UGP3, UGT71C4, UGT73B1, UGT73B2, UGT73B5, UGT76E2, UGT80B1, UGT84A2, UGT84B1, UGT85A2, UGT85A3, UKL2, UMAMIT1, UMAMIT14, UMAMIT21, UMAMIT29, UMAMIT36, UMAMIT40, UMAMIT42, UMAMIT43-psi, UMAMIT45, UMAMIT47, UMAMIT8, UND, UNE14,
UNE7, UNE9, URE, UREF, URH2, USP, UVH6, UVI4-LIKE, UVR3, UXS3, UXS5, VAB1, VAG2, VAM3, VAMP713, VAMP714, VAMP721, VAMP725, VAMP726, VDAC1, VEP1, VFB1, VFB3, VGD1, VGDH2,
VHA-A1, VHP2;2, VIIIB, VIK, VIM2, VIN3, VIP1, VIP4, VLN4, VPS24.1, VPS24.2, VPS25, VPS35A, VPS46.1, VPS54, VSR2, WAK3, WAK4, WAKL5, WAT1, WAVE2, WDR5b, WEB1, WIH2, WIP2,
WIT1, WIT2, WLIM1, WLIM2a, WNK10, WNK2, WNK3, WNK7, WOX12, WOX13, WPP1, WPP2, WRI1, WRKY10, WRKY2, WRKY25, WRKY34, WRKY36, WRKY40, WRKY41, WRKY42, WRKY46, WRKY47, WRKY53, WRKY55,
WRKY58, WRKY59, WRKY61, WRKY62, WRKY68, WRKY69, WRKY75, WVD2, WYR, XBAT33, XBAT34, XBAT35, XCT, XDH1, XF1, XIA, XIH, XK-2, XLG2, XLG3, XRCC3, XRI1, XRN4, XT1, XT2,
XTH12, XTH18, XTH25, XTH33, XTR6, XXT5, XYP1, YAB3, YAO, YCF37, YLMG1-2, YLS7, YSL2, YSL3, YSL4, YSL5, YSL6, YUC6, YUC8, YY1, ZAC, ZAR1, ZAT, ZF1, ZFHD1,
ZFN3, ZFP4, ZFP7, ZFWD1, ZIP11, ZIP2, ZIP4, ZIP6, ZPR1, ZTL, ZW9
